BOP1 (Homo sapiens): relations recorded in curated interaction databases

BOP1 interacts with ABT1 (BioGRID) [PMID 33961781]; ACAP1 (BioGRID) [PMID 25825154]; ACE2 (BioGRID) [PMID 36057605]; ACIN1 (BioGRID) [PMID 22939629]; AHI1 (BioGRID) [PMID 35821088]; ANLN (BioGRID) [PMID 31586073]; ARK2N (BioGRID) [PMID 22863883]; ARPC2 (BioGRID) [PMID 35271311]; ARRB1 (IntAct/BioGRID) [PMID 17353931]; ARRB2 (IntAct/BioGRID) [PMID 17353931]; AURKAIP1 (IntAct/BioGRID) [PMID 29568061]; AURKB (IntAct/BioGRID) [PMID 32707033]; BRD4 (BioGRID) [PMID 30554943, 31239290, 32416067]; BTRC (BioGRID) [PMID 25900982]; BUB3 (BioGRID) [PMID 25825154]; C9orf72 (IntAct) [PMID 29950492]; CAND1 (IntAct/BioGRID) [PMID 21145461]; CASQ2 (IntAct/BioGRID) [PMID 26186194, 28514442, 33961781]; CCNF (BioGRID) [PMID 36114006]; CHAMP1 (BioGRID) [PMID 25825154]; CHCHD1 (BioGRID) [PMID 32877691]; CHD4 (BioGRID) [PMID 28977666]; CHMP4C (BioGRID) [PMID 31586073]; CIT (BioGRID) [PMID 31586073]; CSNK2A1 (BioGRID) [PMID 35271311].
BOP1 interacts with CSNK2A2 (BioGRID) [PMID 35271311]; CT45A5 (BioGRID) [PMID 33961781]; CUL3 (IntAct/BioGRID) [PMID 21145461]; CUL7 (BioGRID) [PMID 24711643]; DDRGK1 (BioGRID) [PMID 32807901]; DDX23 (BioGRID) [PMID 34079125]; DDX27 (BioGRID) [PMID 25825154]; DNAJB6 (BioGRID) [PMID 33957083]; DNAJC9 (BioGRID) [PMID 33957083]; DOT1L (BioGRID) [PMID 35850772]; DUSP5 (BioGRID) [PMID 28675297]; EIF2AK2 (IntAct/BioGRID) [PMID 32707033]; ESR1 (IntAct/BioGRID) [PMID 31527615]; ESR2 (BioGRID) [PMID 29509190]; FAU (BioGRID) [PMID 33961781]; FBL (BioGRID) [PMID 22939629, 34079125]; FBXW11 (BioGRID) [PMID 25332235]; FHIP1B (IntAct) [PMID 34882091]; FMR1NB (IntAct/BioGRID) [PMID 28514442, 33961781]; FTL (BioGRID) [PMID 33961781]; GARS1 (BioGRID) [PMID 22863883]; GNL3 (BioGRID) [PMID 22939629]; GORASP2 (BioGRID) [PMID 22863883]; GTF2A1 (BioGRID) [PMID 22863883]; H1-3 (BioGRID) [PMID 33961781].
BOP1 interacts with H1-4 (BioGRID) [PMID 33961781]; H2AC4 (BioGRID) [PMID 27248496]; H2AC8 (BioGRID) [PMID 27248496]; H2BC10 (BioGRID) [PMID 34079125]; H2BC4 (BioGRID) [PMID 34079125]; H2BC6 (BioGRID) [PMID 34079125]; H2BC7 (BioGRID) [PMID 34079125]; H2BC8 (BioGRID) [PMID 34079125]; H3C1 (BioGRID) [PMID 36089195]; H3C10 (BioGRID) [PMID 36089195]; H3C11 (BioGRID) [PMID 36089195]; H3C12 (BioGRID) [PMID 36089195]; H3C2 (BioGRID) [PMID 36089195]; H3C3 (BioGRID) [PMID 36089195]; H3C4 (BioGRID) [PMID 36089195]; H3C6 (BioGRID) [PMID 36089195]; H3C7 (BioGRID) [PMID 36089195]; H3C8 (BioGRID) [PMID 36089195]; HABP4 (BioGRID) [PMID 28695742]; HIP1R (BioGRID) [PMID 25825154]; HMGN4 (BioGRID) [PMID 33961781]; HSPA1A (BioGRID) [PMID 32687490]; HSPA1B (BioGRID) [PMID 32687490]; HSPA7 (BioGRID) [PMID 32687490]; IFI16 (IntAct/BioGRID) [PMID 25665578, 25693804].
BOP1 interacts with IL17B (BioGRID) [PMID 33961781]; IMPDH1 (BioGRID) [PMID 33961781]; JMJD6 (BioGRID) [PMID 33684176]; KIF20A (BioGRID) [PMID 31586073]; KIF23 (BioGRID) [PMID 31586073]; KLF10 (IntAct/BioGRID) [PMID 21900206]; KRR1 (BioGRID) [PMID 33961781]; LYAR (BioGRID) [PMID 33961781]; MAGEB2 (BioGRID) [PMID 33961781]; MAP3K4 (IntAct/BioGRID) [PMID 30021884]; MAST1 (IntAct/BioGRID) [PMID 32707033]; MDN1 (BioGRID) [PMID 26601951]; ME1 (BioGRID) [PMID 22863883]; MEN1 (BioGRID) [PMID 35850772]; MNDA (IntAct/BioGRID) [PMID 25665578]; MST1R (IntAct/BioGRID) [PMID 35384245]; MTG1 (BioGRID) [PMID 32877691]; MTRFR (BioGRID) [PMID 32877691]; MYBBP1A (BioGRID) [PMID 21386990]; MYC (BioGRID) [PMID 29467282, 35013218, 36424410]; MYCN (BioGRID) [PMID 35013218]; MYH9 (BioGRID) [PMID 25825154]; NDN (BioGRID) [PMID 32529326]; NDUFAF3 (BioGRID) [PMID 25825154]; NEIL1 (BioGRID) [PMID 33961781].
BOP1 interacts with NEK9 (BioGRID) [PMID 36736316]; NLE1 (BioGRID) [PMID 37689310]; NOP2 (BioGRID) [PMID 22939629]; NOP56 (BioGRID) [PMID 22939629, 34079125]; NOP58 (BioGRID) [PMID 22939629]; NPM1 (IntAct/BioGRID) [PMID 21326211, 33961781, 35271311]; NPM3 (BioGRID) [PMID 33961781, 35271311]; NR2C2 (BioGRID) [PMID 30463901]; NTRK1 (BioGRID) [PMID 25921289]; NUDC (IntAct) [PMID 25036637]; NUP43 (BioGRID) [PMID 37689310]; OBSL1 (BioGRID) [PMID 24711643, 31343991]; OTULIN (BioGRID) [PMID 25825154]; PDIA4 (IntAct/BioGRID) [PMID 30021884]; PELP1 (IntAct) [PMID 21326211]; PES1 (IntAct/BioGRID/HPRD) [PMID 15225545, 16043514, 16738141, 17353269, 25825154, 26601951 and 3 more]; PIPSL (BioGRID) [PMID 33961781]; PLEKHA4 (BioGRID) [PMID 31091453]; PNMA8A (BioGRID) [PMID 33961781]; POLR1E (BioGRID) [PMID 34079125]; POLR1G (BioGRID) [PMID 34079125]; PRC1 (BioGRID) [PMID 31586073]; PRKN (BioGRID) [PMID 35256949]; PRKRA (BioGRID) [PMID 33961781]; PRR11 (IntAct/BioGRID) [PMID 28514442, 33961781].
BOP1 interacts with PTEN (BioGRID) [PMID 32249768]; PTK2 (IntAct/BioGRID) [PMID 32707033]; PYHIN1 (BioGRID) [PMID 28077445]; RAD50 (BioGRID) [PMID 35271311]; RAF1 (BioGRID) [PMID 36244648]; RANBP9 (BioGRID) [PMID 35833506]; RARA (BioGRID) [PMID 33961781, 35271311]; RC3H1 (BioGRID) [PMID 30209976]; RC3H2 (BioGRID) [PMID 30209976]; RNF113A (BioGRID) [PMID 35819319]; RNF2 (BioGRID) [PMID 24457600]; RPL11 (BioGRID) [PMID 33961781]; RPL13 (BioGRID) [PMID 33961781]; RPL13A (BioGRID) [PMID 33961781]; RPL14 (BioGRID) [PMID 33961781]; RPL17 (BioGRID) [PMID 33961781]; RPL22 (BioGRID) [PMID 33961781]; RPL3 (BioGRID) [PMID 33961781]; RPL30 (BioGRID) [PMID 22939629]; RPL31 (BioGRID) [PMID 34079125]; RPL35 (BioGRID) [PMID 33961781]; RPL36 (BioGRID) [PMID 33961781]; RPL4 (BioGRID) [PMID 33961781]; RPL7A (BioGRID) [PMID 33961781]; RPL7L1 (BioGRID) [PMID 25825154, 33961781].
BOP1 interacts with RPLP0 (BioGRID) [PMID 33961781]; RPS19 (BioGRID) [PMID 33961781]; RPS24 (BioGRID) [PMID 34079125]; RPS6 (IntAct/BioGRID) [PMID 29568061, 34079125]; RPS7 (BioGRID) [PMID 22939629]; RRP1B (IntAct) [PMID 20926688]; SENP3 (IntAct) [PMID 21326211]; SERBP1 (BioGRID) [PMID 28695742]; SIRT6 (BioGRID) [PMID 34244565]; SIRT7 (BioGRID) [PMID 22586326]; SMURF1 (BioGRID) [PMID 34662580]; SNRNP40 (BioGRID) [PMID 37689310]; SNRNP70 (BioGRID) [PMID 29802200]; SNU13 (BioGRID) [PMID 22939629]; SNX5 (BioGRID) [PMID 22863883]; SRP14 (BioGRID) [PMID 33961781]; SRPK2 (IntAct/BioGRID) [PMID 32707033]; SRSF5 (BioGRID) [PMID 33961781]; SRSF6 (BioGRID) [PMID 33961781]; STAU1 (BioGRID) [PMID 29395067, 30948266, 36232890]; SUGT1 (IntAct) [PMID 25036637]; SYK (IntAct/BioGRID) [PMID 32707033]; SYT10 (BioGRID) [PMID 25825154]; SYT2 (BioGRID) [PMID 33961781]; TIPARP (BioGRID) [PMID 35439318].
BOP1 interacts with TLK2 (IntAct) [PMID 33323470]; TP53 (BioGRID) [PMID 32807901]; TRIM25 (BioGRID) [PMID 29117863]; TRIM67 (BioGRID) [PMID 36215168]; TSNAX (BioGRID) [PMID 22863883]; UFL1 (BioGRID) [PMID 32807901]; UGDH (BioGRID) [PMID 22863883]; VPS33A (BioGRID) [PMID 29778605]; WDR12 (IntAct/BioGRID) [PMID 16043514, 16738141, 17353269, 25825154, 26601951, 35271311]; WDR18 (IntAct) [PMID 21326211]; WDR46 (BioGRID) [PMID 28514442, 33961781]; WDR48 (IntAct/BioGRID) [PMID 19615732]; WDR5 (BioGRID) [PMID 33022573]; WDR55 (IntAct/BioGRID) [PMID 28514442, 33961781]; WDR74 (BioGRID) [PMID 25825154]; WIZ (BioGRID) [PMID 35271311]; ZC3H10 (BioGRID) [PMID 33961781]; ZC3H18 (BioGRID) [PMID 29298432]; ZNF346 (BioGRID) [PMID 33961781]; ZNRD2 (BioGRID) [PMID 33961781].
BOP1 is in a complex with DDX27 (CORUM) [PMID 25825154]; PES1 (IntAct/CORUM) [PMID 14681455, 16043514, 17353269, 24120868, 25825154]; WDR12 (IntAct/CORUM) [PMID 14681455, 16043514, 17353269, 24120868, 25825154].